Set: gonad arm morphology variant WBPhenotype:0000188
Species: Caenorhabditis elegans
Database: WormEnrichr library RNAi Phenotypes WormBase 2018
Set type: genes associated with a phenotype

Genes (37):
ben-1, bir-1, cdk-1, ceh-22, cyb-3, cyd-1, epi-1, fos-1, fzr-1, gon-1, hlh-2, hmg-1.2, hnd-1, ify-1, knl-2, lam-2, let-92, mec-12, mig-6, mtm-1, nhr-25, nstp-4, pbrm-1, pha-4, pop-1,
rack-1, rps-29, sys-1, tba-1, tba-2, tba-4, tbb-1, tbb-2, top-3A, Y48G8AL.15, Y65B4BL.6, zen-4
